Organism: Homo sapiens
Source: Gene Ontology annotations
Aspect: molecular function
Evidence codes: IBA biological aspect of ancestor; IDA direct assay; IEA electronic annotation; IPI physical interaction

Genes annotated directly (5):
- ACP5 (acid phosphatase 5, tartrate resistant): enables, IDA PMID:15993892; IBA
- FXN (frataxin): enables, IDA PMID:12785837; IDA PMID:18537827; IEA; IBA
- MIOX (myo-inositol oxygenase): enables, IDA PMID:18364358
- RRM2 (ribonucleotide reductase regulatory subunit M2): enables, IEA
- TF (transferrin): enables, IEA

Genes annotated directly: enables, IEA; IBA (5):
- FTH1 (ferritin heavy chain 1)
- FTH1P19 (ferritin heavy chain 1 pseudogene 19)
- FTHL17 (ferritin heavy chain like 17)
- FTL (ferritin light chain)
- FTMT (ferritin mitochondrial)

Complexes and other annotated entities (2):
- Ribonucleoside-diphosphate reductase RR1 complex, RRM2 variant: enables, IPI PMID:24253041
- Ribonucleoside-diphosphate reductase RR1 complex, RRM2B variant: enables, IPI PMID:19728742

GO term: ferric iron binding
Binding to a ferric iron ion, Fe(III).
Identifier: GO:0008199
Parent terms: is a iron ion binding
